LINC02009
Homo sapiens, Enrichr library lncHUB lncRNA Co-Expression

Set type: genes whose expression correlates most with the named gene across public RNA-seq samples
Resource: https://amp.pharm.mssm.edu/lnchub/

Genes (100):
FGF18, LTF, RNF183, MAP2K6, TMEM234, BAAT, CAPN13, TEAD2, DYNC2I2, BPI, FAM50A, PLPP2, ASRGL1, OR52K2, RHEX, ABHD11, ERVV-2, HOXB5, SMPDL3B, NXF2B, WFDC2, C2orf68, PRICKLE3, SLC25A39, PASD1,
NOXA1, SPRY3, SLC35A2, CDK16, RAB11FIP4, HOXB6, PQBP1, ARRDC1, IER5L, ZNF114, MECOM, KRTCAP2, NUDT17, PRSS8, ALPK1, MDK, SRD5A3, TCP11X2, DNAH12, VTCN1, SLPI, DYNLT1, BEST1, HOXB3, SSR2,
MUC1, FOXJ1, LGALS9, CCNE1, UQCC2, ZMIZ2, NXF5, IL4I1, EYA2, TMEM9, FTH1, CCDC120, IFI30, ERAS, HAPLN3, PRSS38, TNFAIP2, DUSP23, H2BW2, H3-3A, OR52K1, ZNF672, ATP6V1C2, UBA1, BECN2,
MRPS15, HOXB8, DLX6, PLEKHS1, AQP5, CASP6, OBP2B, CUEDC1, SOX17, TJP3, DLX5, UBE2U, CMTM7, PRR5-ARHGAP8, DTNB, NXF2, TIMM17B, TRIM43, P2RX4, CDK2AP2, SLFN13, MAGIX, ARHGAP8, PIAS3, CXCL17
